Organism: Bos taurus
Source: Gene Ontology annotations
Aspect: cellular component
Evidence codes: IBA biological aspect of ancestor; IEA electronic annotation

Genes annotated directly (2):
- SWI5 (SWI5 homologous recombination repair protein): part of, IEA
- SFR1 (SWI5 dependent homologous recombination repair protein 1): part of, IEA; IBA

GO term: Swi5-Sfr1 complex
A conserved DNA recombinase mediator complex that contains two Swi5 monomers and one Sfr1 monomer in Schizosaccharomyces, or orthologs thereof (e.g. Sae3p and Mei5p in Saccharomyces).
Identifier: GO:0032798
Synonyms: Sae3-Mei5 complex
Parent terms: is a DNA recombinase mediator complex; is a nuclear protein-containing complex; part of nuclear chromosome; part of chromatin
